TAL1 (Homo sapiens): relations recorded in curated interaction databases

TAL1 interacts with ATF2 (BIND) [PMID 9155018]; ATP5F1C (IntAct/BioGRID) [PMID 35140242]; BCL11B (IntAct/DIP) [PMID 19497860]; BRD1 (BioGRID) [PMID 16407974]; CBFA2T2 (BioGRID) [PMID 16407974]; CBFA2T3 (IntAct/DIP/BioGRID/HPRD) [PMID 16407974, 19497860, 26593974]; CDK9 (IntAct/BioGRID) [PMID 20603019]; CHD3 (IntAct/DIP/BioGRID/HPRD) [PMID 15383276, 19497860]; CHD4 (IntAct/DIP/BioGRID) [PMID 19497860]; CREBBP (IntAct/BioGRID) [PMID 35140242]; CRK (IntAct) [PMID 17474147]; CTCF (IntAct/BioGRID) [PMID 35140242]; DARS1 (IntAct/BioGRID) [PMID 35140242]; DBT (IntAct/BioGRID) [PMID 35140242]; DLAT (IntAct/BioGRID) [PMID 35140242]; DRG1 (IntAct/BioGRID/HPRD) [PMID 9824680]; DYNC1H1 (IntAct/BioGRID) [PMID 35140242]; EEF1D (IntAct/BioGRID) [PMID 35140242]; ELK1 (BIND) [PMID 9155018]; ELSPBP1 (BioGRID/HPRD) [PMID 8159721, 11118214]; EP300 (BioGRID/HPRD) [PMID 10490830, 11118214, 11756538]; ETS1 (IntAct) [PMID 21179004]; GATA1 (BioGRID/HPRD) [PMID 7568177, 9209374, 9214632, 16407974]; GATA2 (IntAct/BioGRID/HPRD) [PMID 7568177]; GATA3 (IntAct/BioGRID/HPRD) [PMID 9819382, 21179004].
TAL1 interacts with GLRX3 (HPRD) [PMID 14729962]; HADHB (IntAct/BioGRID) [PMID 35140242]; HDAC1 (IntAct/DIP/BioGRID/HPRD) [PMID 10688671, 16407974, 19497860]; HDAC2 (IntAct/DIP/BioGRID) [PMID 16407974, 19497860]; HEXIM2 (IntAct/BioGRID) [PMID 35140242]; HIVEP1 (IntAct/BioGRID) [PMID 35140242]; HOXB9 (IntAct/BioGRID) [PMID 21988832]; IARS1 (IntAct/BioGRID) [PMID 35140242]; ID4 (IntAct/BioGRID) [PMID 33961781, 35140242]; IRF2BP2 (BioGRID) [PMID 26593974]; IRF9 (HPRD) [PMID 15383276]; JUN (BIND) [PMID 9155018, 16061178]; KAT2B (BioGRID/HPRD) [PMID 11118214]; KDM1A (IntAct/DIP/BioGRID) [PMID 19497860]; LARS1 (IntAct/BioGRID) [PMID 35140242]; LDB1 (IntAct/DIP/BioGRID/HPRD) [PMID 9214632, 16407974, 19497860, 33961781, 35140242]; LGALS3BP (IntAct/BioGRID) [PMID 35140242]; LMO1 (BioGRID/HPRD) [PMID 7957052, 8078932]; LMO2 (IntAct/BioGRID/HPRD) [PMID 7568177, 7957052, 8078932, 9209374, 9214632, 16407974 and 1 more]; LYL1 (IntAct/DIP/BioGRID) [PMID 19497860]; MAPK3 (HPRD) [PMID 8423803]; MARS1 (IntAct/BioGRID) [PMID 35140242]; MYB (IntAct/DIP) [PMID 25394790]; MYBBP1A (IntAct/BioGRID) [PMID 35140242]; NCAPG2 (BioGRID) [PMID 14729962].
TAL1 interacts with NPNT (BioGRID) [PMID 33961781]; PARP1 (BioGRID) [PMID 16407974]; PPM1G (IntAct/BioGRID) [PMID 35140242]; PRKCQ (BioGRID) [PMID 10383400]; PRPF40A (IntAct/BioGRID) [PMID 35140242]; PSMA6 (IntAct/BioGRID) [PMID 35140242]; PSMD1 (IntAct/BioGRID) [PMID 35140242]; PSMD8 (IntAct/BioGRID) [PMID 35140242]; PTMA (IntAct/BioGRID) [PMID 35140242]; PTMS (IntAct/BioGRID) [PMID 35140242]; QARS1 (IntAct/BioGRID) [PMID 35140242]; RACK1 (BIND) [PMID 16061178]; RARS1 (IntAct/BioGRID) [PMID 35140242]; RB1 (IntAct/DIP/BioGRID) [PMID 10866689, 19497860]; RBBP7 (IntAct/DIP/BioGRID) [PMID 19497860]; RBM25 (IntAct/BioGRID) [PMID 35140242]; RCC1 (BioGRID) [PMID 16407974]; RCOR1 (IntAct/DIP/BioGRID) [PMID 19497860]; RPL13A (IntAct/BioGRID) [PMID 35140242]; RPL34 (IntAct/BioGRID) [PMID 35140242]; RPS13 (IntAct/BioGRID) [PMID 35140242]; RSL1D1 (IntAct/BioGRID) [PMID 35140242]; RUNX1 (IntAct/DIP/BioGRID) [PMID 19497860, 21179004]; SATB1 (BioGRID) [PMID 15677454]; SIN3A (BioGRID/HPRD) [PMID 10688671, 11118214].
TAL1 interacts with SIRT1 (IntAct/BioGRID) [PMID 33961781, 35140242]; SIRT5 (BioGRID) [PMID 33961781]; SKP2 (BioGRID/HPRD) [PMID 17962192]; SP1 (BioGRID/HPRD) [PMID 12239153]; SPTBN1 (IntAct/BioGRID) [PMID 35140242]; SSBP1 (BioGRID) [PMID 16407974]; SSBP2 (IntAct/DIP/BioGRID) [PMID 16407974, 19497860, 35140242]; SSBP3 (IntAct/DIP/BioGRID) [PMID 16407974, 19497860, 35140242]; STIP1 (IntAct/BioGRID) [PMID 35140242]; STUB1 (BioGRID/HPRD) [PMID 17962192, 19406989]; SUPT16H (IntAct/BioGRID) [PMID 20603019]; SUV39H1 (BioGRID) [PMID 15677454]; TAL2 (IntAct/BioGRID) [PMID 35140242]; TCF12 (IntAct/DIP/BioGRID) [PMID 9824680, 16407974, 19497860, 21179004, 33664368, 33961781 and 1 more]; TCF3 (IntAct/DIP/BioGRID/HPRD) [PMID 7568177, 8159721, 9209374, 9214632, 9824680, 16407974 and 5 more]; TCF4 (IntAct/BioGRID) [PMID 8576241, 9242638, 9824680, 16407974, 33961781, 35140242]; TNPO2 (IntAct/BioGRID) [PMID 35140242]; TOP1 (BioGRID) [PMID 16407974]; TRIM27 (BioGRID) [PMID 16007160]; TRIM33 (IntAct/BioGRID) [PMID 20603019]; TRRAP (BioGRID) [PMID 16407974]; UBR4 (IntAct/BioGRID) [PMID 35140242]; XRCC6 (BioGRID) [PMID 16407974]; ZHX1 (BioGRID) [PMID 15383276].
TAL1 is in a complex with LDB1 (CORUM) [PMID 10866689]; LMO2 (CORUM) [PMID 10866689]; RB1 (CORUM) [PMID 10866689]; TCF3 (CORUM) [PMID 10866689].